# CDX1 (caudal type homeobox 1)

Organism: Homo sapiens
Source: ChEA3 tissue library, liver
Content: genes co-expressed with the factor in samples of this tissue

Co-expressed genes (300):
HPCAL4, EVX2, COL11A1, OSR2, SOSTDC1, CILP, CPA2, TUBA3GP, EGFL6, HOXD13, SLC7A4, SLC26A2, ISL1, BTNL3, SERPINE3, FRZB, ZNF536, COL8A2, ATP4B, TRPM6, CRABP1, COL21A1, MMP16, BNIP5, MALRD1,
VN1R76P, RSPO2, SLPI, PRKG2, PDZRN3, SLC5A12, RFLNA, LRATD1, HOXD12, CCND2, GATA6, MAB21L1, CDR1, SI, COL15A1, OLFML3, NAP1L3, WASF1P1, DNASE1, CRISPLD2, OR8S1, COL3A1, SPON1, GPRC6A, SLC26A7,
ADGRL3, SMTNL2, ARHGAP28, COL14A1, KCNK12, MEST, PLB1, PLTP, RPL7P29, GLS, SLIT3, CYMP, MORF4L2, MATN2, DKK2, RPL31P53, FAT4, CHGA, LRRC19, PRSS35, TMEM98, PDPN, TMEM151A, LMCD1, UPK2,
OGFRL1, ANGPTL7, HAND2, RP1-232L24.5, MUC17, BMP3, GCG, LRRN4, MC3R, NDNF, C1QL2, KLHL1, GUCY2C, ITM2C, MTHFD2P2, TUBA3D, HS6ST3, SFTPD, GALNT13, PLD3, KCNJ13, RP11-112L18.1, CCNG2, MAGED2, PCDHB2,
OLFM3, LRCH2, CNTN5, MMP23B, CDH12, NPNT, AC018865.11, EFNB2, SEMA3D, KHDRBS2, TFAP2B, DNAJC19P4, RP3-425C14.7, CRYGEP, TAS2R16, TMEM132C, DNAJC19P8, TRIM2, CDX2, ADAM33, TUBA3E, CIB2, VPS35, EPHA6, PTCHD1,
LSAMP, CCNB1IP1P3, CBLIF, AC074290.1, BRINP3, CCDC8, CCDC184, ARSI, OPRK1, OR8D4, PRDM6, BMP5, PLAGL2, RARB, CD164, PTCH1, CKS1BP5, FBLN1, CPZ, PCDHA10, CDH11, PHACTR2, USP11, SCN3A, SCUBE3,
NDP, SPARC, KDR, RPL17P19, IL6ST, SPON2, SMOC2, PDE3A, PPP1CB, SLC39A10, NXPE4, SETD6P1, OCA2, FEV, LRRC38, SSXP10, ROR2, RP11-116O11.2, NOS2, EYA1, MAGED4, CHSY3, HEPACAM2, ATP4A, SEMA3A,
RPS4XP12, EPCIP, CILP2, HEPH, PKDCC, HSPB7, MAP9, ASIC2, RPL39P25, PALS2, TSPYL3, LAMA2, SESN3, CA8, RAB3D, CTSV, GSTM3, KCNE4, MFAP2, SMAD7, CDKN1C, KB-1247B1.1, MAGEL2, GPR149, PDP1,
FBLN5, MFAP4, CACHD1, VWA2, TRBV24OR9-2, RP11-651K21.1, OR10G6, COLEC12, RGS9BP, MELTF, CYSLTR2, CREB3L1, GATA5, SARAF, CARS1P2, SLITRK4, CNTN4, CTD-2302A16.2, PCDHGB6, BNC2, FBN2, TUSC3, KATNBL1, RP1-154J13.2, TMEM144,
FAM135A, RYR3, CTNNB1, MAPKBP1, RP11-113C12.4, RP11-379I19.2, SPTBN2, RP1-272E8.2, CRISPLD1, FABP2, GASK1B, PGAP6, ARID3A, FOSL2, HTR1E, TMEM132D, PCDH18, ARID5B, NUDT4, AC011155.1, HOXD10, INSM1, MLN, EZR, AC026369.1,
KCTD10P1, SOD2P1, PCDHA12, CLDN6, KERA, TENM3, UBE2V2P1, MTATP6P23, SLC49A4, PARM1, LRP2, CEP85L, TAC3, WNT2, GPR63, LUM, EIF1AXP2, TMEM119, AC068135.1, ZNF423, TCEAL1, LRRC1, RP11-846F4.10, SLC35F5, VCAN,
THSD7B, ATP7B, GXYLT2, SLC30A7, TRAV37, ZDHHC20, DIO3, NXPE1, APLP1, PCDHGB4, CDH17, SEMA3C, PIEZO2, ENC1, SERAC1, CSRNP3, SACK1B, SULT1C3, NRP2, RP11-509P12.1, RP1-154J13.3, RBBP8NL, TRO, FAM110B, B3GNT9
